positive regulation of mesenchymal cell proliferation involved in ureter development
Homo sapiens, miEAA, miRPathDB GO Biological process mature

microRNAs (1):
hsa-miR-324-3p
